RALGAPA1P1 (Homo sapiens): relations recorded in MSigDB transcription factor motif sets

RALGAPA1P1 has its expression controlled by ATF2; ATF3; CREB1; ETS2; JUN; SP1; YY1.